Curated gene-disease associations, Comparative Toxicogenomics Database
Organism: Homo sapiens

Microphthalmia, syndromic 1: BCOR (OMIM 309800); NAA10 (OMIM 309800)
Microphthalmia, syndromic 2: BCOR (PMID 17517692)
Microphthalmia, syndromic 7: COX7B (OMIM 309801); HCCS (OMIM 309801); NDUFB11 (OMIM 309801)
Microtia, Hearing Impairment, And Cleft Palate: HOXA2 (PMID 24239177)
Microvascular Angina: MTHFR (PMID 17491230)
Microvillus inclusion disease: MYO5B (OMIM 251850)
Migraine with Aura: CACNA1A (PMID 35115687); HMOX2 (PMID 35115687); MPPED2 (PMID 35115687)
Migraine, Familial Hemiplegic, 3: SCN1A (OMIM 609634)
Miller-McKusick-Malvaux-Syndrome (3M Syndrome): CUL7 (OMIM 273750)
Mineralocorticoid Excess Syndrome, Apparent: HSD11B2 (PMID 11085685, 19075542, 25526675, 7608290, 7670488); PRKAR1A (PMID 15521956)
Minicore Myopathy with External Ophthalmoplegia: RYR1 (OMIM 255320)
Miosis: ADCYAP1 (PMID 8637627)
Mitchell-Riley Syndrome: RFX6 (OMIM 615710)
Mite Infestations: TLR2 (PMID 29253318)
Mitochondrial Complex II Deficiency: SDHA (OMIM 252011)
Mitochondrial Phosphate Carrier Deficiency: SLC25A3 (OMIM 610773)
Mitochondrial complex I deficiency: NDUFS4 (OMIM 252010)
Mitochondrial myopathy with lactic acidosis: PNPLA8 (OMIM 251950)
Mitral Valve Insufficiency: LMCD1 (PMID 26301497); TNS1A (PMID 26301497)
Mitral Valve Prolapse: LMCD1 (PMID 26301497); LTBP3 (PMID 25899461)
Mitral Valve Prolapse, Myxomatous 2: DCHS1 (OMIM 607829)
Mitral Valve Prolapse, Myxomatous 3: DZIP1 (OMIM 610840)
Mixed Tumor, Mullerian: PROM1 (PMID 21919130)
Miyoshi Muscular Dystrophy 3: ANO5 (OMIM 613319)
Miyoshi myopathy: DYSF (PMID 15535137, 17868276)
Mohr-Tranebjaerg syndrome: TIMM8A (PMID 11803487)
Molybdenum Cofactor Deficiency, Complementation Group B: MOCS2 (OMIM 252160)
Molybdenum Cofactor Deficiency, Complementation Group C: GPHN (OMIM 615501)
Molybdenum cofactor deficiency: MOCS1 (OMIM 252150)
Monilethrix: KRT86 (OMIM 158000)
Mosaic variegated aneuploidy syndrome: BUB1B (PMID 15475955); CEP57 (PMID 21552266, 28553959); TRIP13 (PMID 28553959)
Motor Disorders: LRRK2 (PMID 31174552); ZEB2 (PMID 29326173); PRL (PMID 36100143)
Mouth Abnormalities: PCSK5 (PMID 18519639)
Mowat-Wilson syndrome: ZEB2 (PMID 15006694, 17103451, 17478475)
Moyamoya disease 2: RNF213 (OMIM 607151)
Mucolipidoses: MCOLN1 (PMID 20864526, 21613607)
Mucolipidosis III Gamma: GNPTG (OMIM 252605)
Mucopolysaccharidosis I: IDUA (PMID 11159948, 15081804, 15194053, 19309154, 22822036); IDUA (PMID 11159948, 15081804, 15194053, 19309154, 22822036)
Mucopolysaccharidosis II: IDS (OMIM 309900)
Mucopolysaccharidosis IV: GALNS (OMIM 253000); GLB1 (PMID 1928092, 7586649)
